Organism: Danio rerio
Source: Gene Ontology annotations
Aspect: biological process
Evidence codes: IEA electronic annotation

Genes annotated directly (3):
- cadps2 (calcium dependent secretion activator 2): involved in, IEA
- cadpsa (calcium dependent secretion activator a): involved in, IEA
- cadpsb (calcium dependent secretion activator b): involved in, IEA

Further genes annotated to more specific terms (1):
stxbp1a

GO term: dense core granule exocytosis
The secretion of molecules (e.g. neuropeptides, insulin-related peptides or neuromodulators such as serotonin and dopamine) contained within a membrane-bounced dense core granule by fusion of the granule with the plasma membrane of a cell in response to increased cytosolic calcium levels.
Identifier: GO:1990504
Synonyms: dense core vesicle exocytosis
Parent terms: is a calcium-ion regulated exocytosis; is a dense core granule localization; is a establishment of vesicle localization
Child terms with annotated genes: neuronal dense core vesicle exocytosis (1)
